Cell type: Beta cells, Beta cells
Species: Homo sapiens
Database: singleCellBase
Papers: Identification of a LIF-Responsive, Replication-Competent Subpopulation of Human beta Cells
Tissue: Beta cells

Markers, PMID 31928884 (3):
INS, PCP4, ERO1B
